Gene list: CYTOPLASMIC VESICLE MEMBRANE
Species: Homo sapiens
Database: Enrichr library COMPARTMENTS Curated 2025
Set type: proteins located in a subcellular compartment
Resource: https://compartments.jensenlab.org/Search

Genes (919):
ABCA12, ABCA13, ABCA2, ABCA3, ABCA4, ABCB11, ABCB6, ABCC4, ABCG4, ABHD17A, ABHD17B, ABHD17C, ABHD6, ACAP2, ACE2, ACP3, ACRBP, ADAM10, ADAM8, ADGRE3, ADGRE5, ADGRG3, ADRB2, AFTPH, AGPAT2,
ALDH3B1, AMPH, ANKFY1, ANO6, ANPEP, ANTXR1, ANTXR2, ANXA1, ANXA2, ANXA3, ANXA6, ANXA8L1, AP1B1, AP1G1, AP1G2, AP1M1, AP1M2, AP1S1, AP1S2, AP1S3, AP2A1, AP2A2, AP2B1, AP2M1, AP2S1,
AP3D1, AP3S1, AP4B1, APH1A, APH1B, APLP2, APOB, APOE, APPBP2, APPL1, APPL2, AQP2, AQP5, AQP6, ARCN1, AREG, ARF6, ARHGAP1, ARHGAP10, ARHGAP21, ARHGAP26, ARL8A, ARL8B, ARRB1, ARRB2,
ASB15, ATAD3B, ATG12, ATG16L1, ATG5, ATG9A, ATG9B, ATP10B, ATP11A, ATP11B, ATP13A2, ATP13A3, ATP13A4, ATP13A5, ATP2B1, ATP6AP1, ATP6AP2, ATP6V0A1, ATP6V0A2, ATP6V0A4, ATP6V0B, ATP6V0C, ATP6V0D1, ATP6V0D2, ATP6V0E1,
ATP6V0E2, ATP6V1A, ATP6V1D, ATP6V1F, ATP6V1G1, ATP6V1G2, ATP6V1G3, ATP6V1H, ATP7A, ATP8A1, ATP8B4, ATP9A, AVPR2, AZU1, B2M, B4GALT1, BACE1, BACE2, BAIAP3, BOK, BORCS5, BST2, BTC, C1D, C2CD5,
C3AR1, C5AR1, CA4, CACNG2, CACNG3, CACNG4, CACNG8, CALR, CALY, CAMK2A, CAMK2B, CAMK2D, CAMK2G, CAV1, CCDC136, CD109, CD163, CD177, CD207, CD274, CD300A, CD33, CD36, CD3D, CD4,
CD44, CD47, CD53, CD55, CD58, CD59, CD63, CD68, CD74, CD8B, CD9, CD93, CDC50A, CDIP1, CEACAM1, CEACAM21, CEACAM6, CEACAM8, CFTR, CHMP1A, CHMP1B, CHMP2A, CHMP2B, CHMP4B, CHMP4C,
CHMP5, CHMP6, CHMP7, CHRM2, CHRNB4, CIDEB, CKAP4, CLBA1, CLCN3, CLCN4, CLCN5, CLCN6, CLEC12A, CLEC4C, CLEC4D, CLEC4E, CLEC5A, CLINT1, CLIP3, CLN3, CLTA, CLTB, CLTC, CMTM6, CNGA2,
CNGA4, CNGB1, CNIH1, CNIH2, CNIH3, COLEC12, COPA, COPB1, COPB2, COPE, COPG1, COPG2, COPZ1, COPZ2, CORO1C, CPNE1, CPNE3, CR1, CSF3R, CSPG5, CTSD, CUZD1, CXCR1, CXCR2, CYB561,
CYB561A3, CYB5R1, CYBA, CYBB, CYSTM1, DAB2, DAGLA, DBH, DCSTAMP, DCT, DDOST, DEGS1, DENND1A, DENND4C, DGAT1, DIAPH1, DIPK2A, DKK1, DMBT1, DNAJC13, DNAJC5, DNM2, DOC2A, DOK3, DOP1B,
DSG1, DSPP, DTNBP1, DYNC1LI1, DYNLL1, DYSF, ECE1, EEA1, EEF1AKMT4-ECE2, EGF, EGFR, EHD1, EHD2, EHD3, EHD4, ENPP4, ENTHD1, ENTPD7, ENTREP1, EPGN, EPHA4, EPHB1, EPN1, EPN2, EPN3,
EQTN, ERBB2, EREG, EXOC3, FABP5, FAM170B, FCAR, FCER1G, FCGR1A, FCGR2A, FCMR, FER1L5, FFAR4, FIG4, FLT3, FMN2, FOLR2, FPR1, FPR2, FRMPD3, FZD2, FZD4, FZD5, FZD7, GAA,
GABRA2, GAD1, GAD2, GGA1, GGA2, GGA3, GJA1, GLIPR1, GOPC, GOSR2, GP2, GPER1, GPHRA, GPR143, GPR161, GPR84, GPRC5C, GRIA1, GRIA2, GRIA3, GRIA4, GRIPAP1, HBEGF, HGSNAT, HIP1,
HIP1R, HLA-A, HLA-B, HLA-C, HLA-DMA, HLA-DMB, HLA-DOA, HLA-DOB, HLA-DPA1, HLA-DQA1, HLA-DQA2, HLA-DQB2, HLA-DRA, HLA-DRB1, HLA-DRB3, HLA-DRB5, HLA-E, HLA-F, HLA-G, HMOX2, HSPA8, HVCN1, HYAL3, ICA1, IFITM2,
IFITM3, IGF2R, IL15RA, IL7R, INPP5F, INSR, IQGAP1, IQGAP2, IRAG2, IRAK1, IRAK2, IRAK4, IRF7, ITGA2B, ITGAL, ITGAM, ITGAV, ITGAX, ITGB1, ITGB2, ITGB3, ITM2B, ITM2C, ITPR1, ITPR2,
ITPR3, IYD, IZUMO1, IZUMO3, KCNAB2, KCNH1, KCNK6, KIAA0319, KIF13A, KIF1B, KIR2DL4, KLHL12, KREMEN2, LAIR1, LAMP1, LAMP2, LAMP3, LAMP5, LAMTOR1, LAMTOR2, LAMTOR3, LAMTOR4, LAMTOR5, LAPTM4A, LAPTM4B,
LDLR, LDLRAD4, LDLRAP1, LGALS3, LHFPL2, LILRA6, LILRB2, LITAF, LITAFD, LLGL1, LMAN1, LOC124905743, LPCAT1, LRP2, LRP6, LY6G6F, LY96, LYN, LZTR1, M6PR, MAGT1, MANBA, MAP3K7, MARCHF1, MARCHF8,
MARCO, MCEMP1, MCFD2, MCOLN1, MCTP1, MCTP2, MDM2, MFSD8, MGAM, MGST1, MICAL1, MICALL1, MITD1, MLANA, MLEC, MMP12, MMP28, MON2, MOSPD2, MOXD1, MPEG1, MRC1, MREG, MS4A3, MSR1,
MTMR4, MVB12A, MVB12B, MYCBP2, MYCBPAP, MYD88, MYO1B, MYO5B, MYOF, NANOS3, NBEAL2, NCALD, NCF4, NCKAP1L, NCSTN, NDRG1, NDUFA2, NDUFC2, NECAP1, NECAP2, NEU3, NFAM1, NFASC, NLRP3, NOSTRIN,
NOTCH1, NPC1, NRAS, NSG1, NSG2, NTRK1, OCA2, OLR1, OPTN, OR51E2, ORMDL3, OSBPL6, OTOF, P2RX1, PACSIN2, PCDH7, PCSK4, PCSK9, PDCD6, PDIA3, PECAM1, PEF1, PGAP1, PGRMC1, PHACTR2,
PI4K2A, PI4K2B, PI4KA, PICK1, PIGR, PIK3C3, PIK3R4, PIKFYVE, PIP4P1, PIP4P2, PIP5K1C, PKD1, PKP1, PLA2G4B, PLA2G4E, PLAU, PLAUR, PLD3, PLEKHF1, PLEKHM2, PMEL, PMEPA1, PML, PNKD, PRCP,
PRKCSH, PSEN1, PSENEN, PTAFR, PTCH1, PTPRB, PTPRC, PTPRJ, PTPRN2, PTPRS, RAB10, RAB11A, RAB11FIP1, RAB11FIP2, RAB11FIP3, RAB11FIP4, RAB12, RAB14, RAB15, RAB17, RAB18, RAB1A, RAB21, RAB23, RAB24,
RAB26, RAB27A, RAB27B, RAB31, RAB32, RAB35, RAB37, RAB38, RAB3A, RAB3B, RAB3D, RAB43, RAB44, RAB4A, RAB4B, RAB5A, RAB5B, RAB5C, RAB6A, RAB7A, RAB7B, RAB8A, RAB8B, RAB9B, RABEP1,
RABGEF1, RAC2, RALA, RAP1A, RAP1B, RAP2A, RAP2B, RAP2C, RASSF9, RBSN, RCAN1, REP15, RET, RFFL, RHOA, RHOB, RHOBTB1, RHOBTB2, RHOD, RHOF, RHOG, RHOQ, RHOU, RIPK1, RMC1,
RNASE1, RNASEK, RNF103-CHMP3, RNF13, RNF144A, RNF167, RORA, RPH3A, RPS27A, RUFY1, SAR1A, SAR1B, SCAMP1, SCAMP2, SCAMP3, SCAMP4, SCAMP5, SCARB1, SCARB2, SCARF1, SCG3, SCYL1, SEC13, SEC14L2, SEC14L3,
SEC16A, SEC16B, SEC22B, SEC23A, SEC23B, SEC24A, SEC24B, SEC24C, SEC24D, SEC31A, SEC31B, SELENOP, SELL, SEMA4C, SERPINA5, SERPINB10, SERPINB12, SERPINB6, SFTPA2, SGIP1, SGSM1, SH3BP5, SH3GL2, SIGLEC14, SIGLEC5,
SIGLEC9, SIRPA, SIRPB1, SLA2, SLC11A1, SLC11A2, SLC12A2, SLC15A2, SLC15A3, SLC15A4, SLC17A6, SLC17A7, SLC17A8, SLC17A9, SLC18A1, SLC18A2, SLC18A3, SLC18B1, SLC26A9, SLC27A2, SLC29A3, SLC2A3, SLC2A4, SLC2A5, SLC2A8,
SLC30A1, SLC30A10, SLC30A2, SLC30A4, SLC30A5, SLC30A8, SLC31A1, SLC31A2, SLC32A1, SLC35D3, SLC35F1, SLC35G2, SLC36A2, SLC39A13, SLC39A14, SLC39A4, SLC44A2, SLC45A2, SLC48A1, SLC5A7, SLC6A4, SLC75A1, SLC9A3, SLC9A5, SLC9A7,
SLC9A8, SLC9A9, SLCO4C1, SMOX, SNAP23, SNAP25, SNAP29, SNF8, SNX1, SNX10, SNX12, SNX16, SNX17, SNX18, SNX2, SNX20, SNX21, SNX3, SNX33, SNX4, SNX5, SNX6, SNX8, SNX9, SORL1,
SORT1, SPAAR, SPACA1, SPACA3, SPACA4, SPARC, SPHK1, SPIRE1, SPIRE2, SPPL2A, SPPL2B, SPPL2C, SPPL3, STAB1, STAB2, STARD3, STARD3NL, STBD1, STEAP3, STEAP4, STING1, STK10, STOM, STON1, STON2,
STX10, STX12, STX4, STX5, STX6, SURF4, SV2A, SV2B, SV2C, SVIP, SYN1, SYN2, SYN3, SYNDIG1, SYNGR1, SYNGR2, SYNGR3, SYNGR4, SYNPR, SYNRG, SYP, SYPL1, SYPL2, SYT1, SYT2,
SYT4, SYT5, SYT8, SYT9, SYTL4, TAB1, TAB2, TAB3, TAPBP, TARM1, TARP, TBC1D10C, TBC1D3I, TBC1D5, TCIRG1, TEKT3, TEPSIN, TF, TFRC, TGFA, TGOLN2, TH, TICAM1, TLR2, TLR3,
TLR4, TLR7, TLR8, TLR9, TMBIM1, TMC6, TMED10, TMED2, TMED3, TMED7, TMED7-TICAM2, TMEM108, TMEM163, TMEM165, TMEM175, TMEM179B, TMEM184A, TMEM190, TMEM63A, TMEM63B, TMEM67, TMEM9, TMEM95, TMEM9B, TMX3,
TNFRSF1B, TOM1, TOR1A, TPCN1, TPCN2, TRAF3, TRAF6, TRARG1, TRIM72, TRPM2, TSG101, TSPAN14, TYR, TYROBP, TYRP1, UBA52, UBAP1, UBAP1L, UBB, UBC, UBR4, UBXN6, UEVLD, UNC13A, UNC13B,
UNC13C, USO1, VAC14, VAMP1, VAMP2, VAMP3, VAMP4, VAMP5, VAMP7, VAMP8, VAPA, VMA12, VNN1, VOPP1, VPS11, VPS13A, VPS13B, VPS16, VPS18, VPS25, VPS26A, VPS28, VPS33A, VPS33B, VPS35,
VPS35L, VPS36, VPS37A, VPS37B, VPS37C, VPS37D, VPS39, VPS41, VPS45, VPS4A, VPS4B, VTI1A, VTI1B, WASHC1, WASHC2A, WASHC2C, WASHC3, WASHC4, WASHC5, WASL, WDR44, WDR81, WDR83, WDR91, WIPI1,
WLS, WNT1, WNT3, WNT3A, WNT4, WNT5A, WNT5B, WNT6, WNT7A, WNT7B, YKT6, ZDHHC11, ZDHHC13, ZDHHC17, ZFYVE16, ZFYVE27, ZFYVE28, ZFYVE9, ZNRF2
